Disease: Hirschsprung Disease
Species: Homo sapiens
Database: DisGeNET, all sources
UMLS: C0019569
Class: Disease or Syndrome

Score 0.3 or more (32):
EDN3 EDNRB GDNF RET NRG1 SOX10 ZEB2 SEMA3D SEMA3C ECE1 GFRA1 NKX2-1 NTRK3 FZD3 CAVIN2 GAL MIR206 BMI1 CELSR3 GAP43 RELN ARID1B AFAP1-AS1 WNT3A NRSN1
MIR128-1 MIR195 MIR218-1 MIR369 MED12 UTP25 LCT-AS1

Score 0.1 to 0.3 (124):
IHH, CD14, ERBB2, ITGB1, L1CAM, PHOX2B, AEBP2, PAX3, NRTN, KIFBP, ASCL1, BDNF, DSCAM, PROKR1, PIGV, COMT, KITLG, MITF, RMRP, TCF4, CSGALNACT2, PIGO, RASGEF1A, ACTG2, ARL3,
ARVCF, ATRX, BRCA1, BRCA2, CALB2, CREBBP, DHCR7, EP300, ERCC4, FANCA, FANCC, FANCD2, FANCE, FANCB, FANCF, FANCG, FOXF1, GATA1, GJB2, GP1BB, KIR2DL1, KIR2DS1, KIR2DS4, KIR3DL1, KIT,
KRAS, NPHP1, POLR2F, RAD51, RAD51C, RREB1, SLC6A8, SNAI2, TBX1, HIRA, UFD1, VRK2, XRCC2, MKKS, NAA10, PIGL, SEC24C, CEP104, KIAA0586, SF3B4, MAD2L2, PIBF1, GJB6, ZNF423, EXOC6B,
KATNIP, RPGRIP1L, RIMBP2, PIGN, SH2B1, SETBP1, B9D1, PGAP2, UBE2T, TMEM216, MBTPS2, TMEM138, AHI1, BCOR, MKS1, FANCL, RFWD3, FANCI, INPP5E, SALL4, CC2D2A, FANCM, TMEM237, CPLANE1, TMEM231,
TCTN1, PALB2, CSPP1, TCTN2, CEP290, ARMC9, DDX59, BRIP1, SLX4, ABHD1, PIGY, TMEM67, PGAP3, CEP41, B3GALT6, CEP120, ARX, APLF, ARL13B, HYLS1, JMJD1C, MYO1H, PIGW, LINC00327

Score below 0.1, mostly text-mined (228):
ACHE, NTRK1, GEMIN2, SCAF11, NHERF2, NRG3, BMP4, DNMT3B, FN1, HOXB5, SLC2A1, SEMA3A, GFRA4, MCS+9.7, AKT1, BMP2, CALCA, GLI1, ICAM1, IL11, KCNN3, MECP2, NID1, NTF3, PLAGL2,
PSPN, PTCH1, S100A1, S100B, CX3CL1, SNRNP70, ELP1, ARTN, RGS6, ACTR2, VAMP5, NLGN1, ANGPTL2, BMP10, MEG3, AICDA, PROK1, LRSAM1, PGP, MIR141, MIR215, MIR483, MIR770, ABO, ACTB,
ADARB1, ADRA1A, ADRA2B, ALK, APP, ASS1, BBS2, BMP5, BRS3, CAPN1, CASR, CAV1, CBS, CCK, CD34, CDX1, CDX2, CHRNE, COL6A1, COL6A2, CTH, CYP2B6, DCX, DECR1, DNMT1,
DNTT, DUSP6, DVL1, DVL2, DVL3, DYRK1A, EDNRA, ENO2, ERCC1, ESR1, FABP7, FGF1, FHL1, GABRG2, GFRA2, GLI3, GPR42, GRB10, GSTM1, GSTP1, GSTT1, MNX1, FOXA1, HOXA13, HSPB1,
HSPB2, IGF1, IGF2, IL17A, ITGB2, JAG2, KCNH2, KCNJ12, SMAD1, MAP2, MCC, MT1A, NGF, NOS1, NOS2, NOTCH1, NUP98, PAX6, PCDH9, PIGA, PIK3CG, PLAG1, PLEK, FXYD1, PRKCI,
MAPK3, MAPK10, PTGER2, PTPRR, RBP3, RBP4, ROBO1, ROCK1, RYR1, RYR2, RYR3, SCN1B, SCN10A, SIM2, SOX2, SOX4, SOX9, SRY, SSTR4, STC1, SYP, TCOF1, TTF1, VIP, WNT1,
WNT8A, TUBA1A, CXCR4, DPF3, DVL1P1, CUL3, IL36R, BANF1, HSPB3, LPAR2, DCLK1, KLF4, SLIT2, HAND2, ROCK2, PTGES, PCDHA9, EIF4A3, ARNT2, AKT3, CXCR6, TRAF3IP2, PRDX3, STMN2, INMT,
ZNF609, PLCB1, UBR4, IL17RA, BACE2, AUTS2, SIGLEC8, CNTN6, TLX3, KCNK4, SUFU, CNTN5, NLGN3, SLC6A20, ANO1, IARS2, ACKR3, NLGN2, NOX5, SVEP1, ITPKC, ITIH5, KCNG4, TSGA13, PROKR2,
ZNF827, KCNG3, NLRP6, DOK6, FGD2, CCDC66, COL6A4P1, RBPMS2, MIR146A, MIR150, MIR192, MIR214, MIR24-1, MIR30A, MIR31, MIR31HG, MIR431, MIR488, COL6A4P2, MIR637, MIR939, C17orf107, MIR1324, HOTTIP, MTRNR2L12,
FALEC, LINC01844, LOC102724560
